X-linked dominant chondrodysplasia punctata 2 pathway
Rattus norvegicus, Rat Genome Database Pathway Ontology annotations

The better characterized form of chondrodysplasia punctata due to defects in the Ebp gene involved in the cholesterol biosynthetic pathway.

Identifier: PW:0002591
Synonyms: CDPXD pathway; CONRADI-HUNERMANN-HAPPLE SYNDROME pathway; CONRADI-HUNERMANN SYNDROME pathway; CPXD pathway; HAPPLE SYNDROME pathway; X-linked dominant chondrodysplasia punctata 2 disease pathway
Parent terms: is a X-linked genetic disease pathway; is a chondrodysplasia punctata pathway
Evidence codes: ISO sequence orthology

Genes annotated directly: ISO from SMPDB (22):
- Lipa (lipase A, lysosomal acid type)
- Hmgcr (3-hydroxy-3-methylglutaryl-CoA reductase)
- Soat1 (sterol O-acyltransferase 1)
- Pmvk (phosphomevalonate kinase)
- Hmgcs1 (3-hydroxy-3-methylglutaryl-CoA synthase 1)
- Tm7sf2 (transmembrane 7 superfamily member 2)
- Msmo1 (methylsterol monooxygenase 1)
- Ebp (EBP, cholestenol delta-isomerase)
- Mvd (mevalonate diphosphate decarboxylase)
- Acat2 (acetyl-CoA acetyltransferase 2)
- Mvk (mevalonate kinase)
- Fdps (farnesyl diphosphate synthase)
- Ggps1 (geranylgeranyl diphosphate synthase 1)
- Idi1 (isopentenyl-diphosphate delta isomerase 1)
- Sqle (squalene epoxidase)
- Cyp51 (cytochrome P450, family 51)
- Sc5d (sterol-C5-desaturase)
- Hsd17b7 (hydroxysteroid (17-beta) dehydrogenase 7)
- Dhcr24 (24-dehydrocholesterol reductase)
- Nsdhl (NAD(P) dependent 3-beta-hydroxysteroid dehydrogenase NSDHL)
- Fdft1 (farnesyl diphosphate farnesyl transferase 1)
- Lss (lanosterol synthase)
